# lipoate biosynthetic process (GO:0009107)

Organism: Arabidopsis thaliana
Source: miEAA, GO Annotations indirect mature

microRNAs (1):
- ath-miR837-3p
